GGCX
Homo sapiens, Harmonizome dataset Pathway Commons Protein-Protein Interactions

gamma-glutamyl carboxylase. This gene encodes an enzyme which catalyzes the posttranslational modification of vitamin K-dependent protein. Many of these vitamin K-dependent proteins are involved in coagulation so the function of the encoded enzyme is essential for hemostasis. Mutations in this gene are associated with vitamin K-dependent coagulation defect and PXE-like disorder with multiple coagulation factor deficiency. Multiple transcript variants encoding different isoforms have been found for this gene.[provided by RefSeq, Nov 2008] (NCBI Entrez Gene Database, 2677)

Link: http://www.ncbi.nlm.nih.gov/gene/2677
Set type: interacting protein
Association: protein-protein associations from low-throughput or high-throughput protein-protein interaction data
Measurement: association by data aggregation

Genes (13):
PROS1, F7, GAS6, PROC, F9, PROZ, HNF4A, BGLAP, F2, UBC, FBXO6, DCP2, F10
